Transcription factor: ZNF14 (zinc finger protein 14)
Species: Homo sapiens
Database: ChEA3 tissue library, hematopoietic
Content: genes co-expressed with the factor in samples of this tissue

Co-expressed genes (300):
MED14P1, CT47B1, CFL1P7, RP13-347D8.7, RP1-321E8.4, BPIFA4P, MLH3, TP53INP1, IGHV3-22, RP11-927P21.11, WFS1, SERP2, ATPAF1, B3GALT2, ADORA2BP1, FBXW11P1, GLS2, RP11-734C14.2, ENTPD4, PPP1R2P10, OR51B5, CTD-2012B7.1, RP11-345K20.2, TGIF1P1, AC012314.19,
RP11-93O17.1, RP11-294C11.3, RP11-398J16.1, TRPV1, KHDC3L, PPIAP23, RP11-147K6.1, SMTNL1, IGHVII-74-1, AC092580.1, WDR20, AL358852.1, ZNF304, PHB1P6, RP11-697N18.3, STBD1, UBR7, RP11-313H3.1, FRMD5, RP11-539G18.1, SPINT3, SLC25A1P5, DNAJB1P1, ALKBH3, NIFKP3,
AC024560.3, NF1P11, KATNAL1, SNRPFP2, RANBP6, YPEL2, PDK1, SLC16A6, RC3H1, RPL23AP18, PIP5K1P2, RP11-378J18.10, AGFG1, RPSA2, NEMF, IST1, FUBP1, RP11-301A5.2, RP11-57B24.1, ARMC10P1, AC005154.7, THAP9, RP11-409C19.2, HMGN2P30, RPL23AP27,
ZRSR2, SERPINI1, ACTN3, MYH7B, KRABD5, TRIM69, IL24, RAB20, SLC16A6P1, RP11-397G17.1, DMGDH, MYOZ1, ZNF793, RBPMS, COX6CP7, CTC-281F24.2, U2AF1, ATP2B4, ZNF251, DYNLT3, CREBRF, KLF3, TMEM44, HMGN2P34, GATAD1,
ARL14EPL, LMO7, TMED11P, HMBOX1, TCF4, LAMB4, RP11-1277A3.2, RPL21P122, RP11-383G6.4, RBPJ, AP000350.10, TPTEP1, VN1R107P, NECTIN4, AC073264.6, LMX1B, AGK, RPS4XP14, AC010547.9, BNIP3P10, AC017081.1, AC017081.3, WIZ, RP11-477L16.2, ADGRG2,
JAM2, RLF, ACTR10, FLJ42102, UBE2B, GALT, RP11-277B15.1, AP000580.1, ARPC5L, CTNNBIP1, NUMB, ANKRD19P, NRK, PGDP1, VAPB, GBP3, PCDHB14, SLC30A2, FLCN, HAUS2, CDC14B, OPALIN, RBBP4P4, GPR132, ZNF562,
CTD-2562G15.2, HMGN2P7, RPL31P59, HDDC3, MLECP1, PPT1, RP11-151H2.1, GRIA1, DOCK7, AC006026.12, RFKP1, SPATA17, GPR150, CTC-479C5.12, GLRA1, SAA2, SLC28A2, RP11-583F2.1, ADAMTS7P4, APOC1P1, CELA2A, MCM10, CTC-454I21.3, SCML2P2, TYW5,
AMBN, NAP1L4P2, TTLL2, NDUFAF6, GLYATL1P2, TPTE2, RP11-344H11.5, EXOC4, NMUR1, RP11-157L3.11, MOBP, CRNKL1, PHC3, EXOC3L4, CLEC16A, CCDC27, ELAC1, CLHC1, SPMIP2, RIMKLB, RPSAP55, COX6CP10, FAM110C, OR2D3, TASOR,
RP11-160C18.4, APPL2, DPH5, CHRDL1, LDLRAD1, MAGEA10, ABCC12, VWC2, DHRSX, PSMD10P2, MAPK1IP1L, CHRNB4, GNGT1, FAR2P3, PSMD1, RP4-580O19.2, USP26, RP11-348H3.2, ERI1, RP11-178C3.6, ACKR3, KCNC4, RP11-1267H10.2, RP11-325K19.3, CTD-2375G15.1,
TAS2R64P, FBXW10, FHIP2A, RMDN1, CLIC2, UBE2HP1, RP5-1106H14.1, ST8SIA3, SET, MZB1, TACC2, SV2C, AC005176.2, TERB2, ZMPSTE24, RP11-618N24.1, RP11-995C19.2, AQP5, NF1P9, RO60, SCB-64M4.1, RP11-1166P10.6, PREX2, HELLS, GLS,
RBMX2P1, CELA3B, ZC3H14, CCN6, AKR1B1P4, F2RL3, ALDH5A1, MYBPC2, CAGE1, TNNI1, SLC12A1, EXD2, MSMP, LRRC74BNL, OR51J1, CH17-60O17.1, PAICSP5, PTMAP3, RPSAP12, HDX, EPHA10, NAV1, CNOT4, ETF1P3, IMPG2,
SAMD5, RP11-798G7.4, RP11-409O11.3, CTC-559E9.6, CDH22, RFC1, UPF3A, NANOGP1, BNIP3P18, SLC9B1, RP3-467N11.2, MAS1, RP3-348I23.3, BLNK, RPL7AP25, PPIAL4E, MYT1L, RP11-451M19.2, SNTG1, AC243756.1, HYLS1, EEF1A1P14, ENAM, RP1-179N16.3, WDR72
